# GOBP_POSITIVE_REGULATION_OF_DENDRITIC_SPINE_DEVELOPMENT

Organism: Mus musculus
Source: MSigDB 2026.2.Mm, GO biological process

positive regulation of dendritic spine development

Members (72):
- Itpka (inositol 1,4,5-trisphosphate 3-kinase A)
- Reln (reelin)
- Mapre3 (microtubule-associated protein, RP/EB family, member 3)
- Nr3c1 (nuclear receptor subfamily 3, group C, member 1)
- Cttn (cortactin)
- Eef2k (eukaryotic elongation factor-2 kinase)
- Lpar1 (lysophosphatidic acid receptor 1)
- Il2 (interleukin 2)
- Ephb2 (Eph receptor B2)
- Actr2 (actin related protein 2)
- Tiam1 (T cell lymphoma invasion and metastasis 1)
- Mecp2 (methyl CpG binding protein 2)
- Mfn1 (mitofusin 1)
- Dbn1 (drebrin 1)
- Pbrm1 (polybromo 1)
- Kalrn (kalirin, RhoGEF kinase)
- Camk1 (calcium/calmodulin-dependent protein kinase I)
- Pak3 (p21 (RAC1) activated kinase 3)
- Fmr1 (fragile X messenger ribonucleoprotein 1)
- Shank3 (SH3 and multiple ankyrin repeat domains 3)
- Itsn1 (intersectin 1 (SH3 domain protein 1A))
- Cpeb3 (cytoplasmic polyadenylation element binding protein 3)
- Opa1 (OPA1, mitochondrial dynamin like GTPase)
- Zmynd8 (zinc finger, MYND-type containing 8)
- Eif4g2 (eukaryotic translation initiation factor 4, gamma 2)
- Caprin1 (cell cycle associated protein 1)
- Marcks (myristoylated alanine rich protein kinase C substrate)
- Camk2b (calcium/calmodulin-dependent protein kinase II, beta)
- Foxo6 (forkhead box O6)
- Slc30a1 (solute carrier family 30 (zinc transporter), member 1)
- Mtor (mechanistic target of rapamycin kinase)
- Grn (granulin)
- Nlgn3 (neuroligin 3)
- Nlgn2 (neuroligin 2)
- Cdkl5 (cyclin dependent kinase like 5)
- Xlr4b (X-linked lymphocyte-regulated 4B)
- Palm (paralemmin)
- Cask (calcium/calmodulin dependent serine protein kinase)
- Cux2 (cut-like homeobox 2)
- Dhx36 (DEAH-box helicase 36)
- Ppp1r9a (protein phosphatase 1, regulatory subunit 9A)
- Cfl1 (cofilin 1, non-muscle)
- Afdn (afadin, adherens junction formation factor)
- Stau2 (staufen double-stranded RNA binding protein 2)
- Bhlhb9 (basic helix-loop-helix domain containing, class B9)
- Tsc2 (TSC complex subunit 2)
- Dlg5 (discs large MAGUK scaffold protein 5)
- Pafah1b1 (platelet-activating factor acetylhydrolase, isoform 1b, subunit 1)
- Crebbp (CREB binding protein)
- Elmo2 (engulfment and cell motility 2)
- Apoe (apolipoprotein E)
- Dock4 (dedicator of cytokinesis 4)
- Arf1 (ARF GTPase 1)
- Baiap2 (brain-specific angiogenesis inhibitor 1-associated protein 2)
- Mapkapk5 (MAP kinase-activated protein kinase 5)
- Caprin2 (caprin family member 2)
- Ptprd (protein tyrosine phosphatase receptor type D)
- Il1rapl1 (interleukin 1 receptor accessory protein-like 1)
- D16Ertd472e (DNA segment, Chr 16, ERATO Doi 472, expressed)
- Mapk6 (mitogen-activated protein kinase 6)
- Llph (LLP homolog, long-term synaptic facilitation (Aplysia))
- Dnm1l (dynamin 1-like)
- Actr3 (ARP3 actin-related protein 3)
- Lrp8 (low density lipoprotein receptor-related protein 8, apolipoprotein e receptor)
- Xlr3b (X-linked lymphocyte-regulated 3B)
- Psen1 (presenilin 1)
- Shank1 (SH3 and multiple ankyrin repeat domains 1)
- Mfn2 (mitofusin 2)
- Nlgn1 (neuroligin 1)
- Srcin1 (SRC kinase signaling inhibitor 1)
- Rac1 (Rac family small GTPase 1)
- Neurl1a (neuralized E3 ubiquitin protein ligase 1A)

Exact source: GO:0060999
